Organism: Homo sapiens
Source: Harmonizome dataset DISEASES Text-mining Gene-Disease Association Evidence Scores
Set type: disease
Association: gene-disease associations from automated text-mining of biomedical literature
Measurement: association by text-mining

Genes (716):
ESR1, PGR, PTEN, MLH1, MSH2, TP53, MSH6, PMS2, ERBB2, JAZF1, ESR2, KRAS, NRAS, HRAS, PIK3CA, MTOR, AKT1, ARID1A, HSD17B1P1, SUZ12, CDH1, CDKN2A, CCND1, WFDC2, PLOD2,
NUTM2A, PARVA, CDC42SE2, SGO1, YWHAE, EGFR, MEAF6, CALD1, SHBG, PCNA, CTNNB1, CYP1B1, NUTM2B, TNS1, IGF1, EMP2, RB1, GNRH1, SULT1E1, CYP19A1, MMP2, BRCA1, FGFR2, ESRRA, PPP2R1A,
PAEP, YTHDC1, PMS1, GPER1, VEGFA, KRT7, CYP1A1, POGLUT1, EPM2A, POLE, PTGS2, IGFBP1, GNRH2, CAPS, WT1, AKR1C1, HSD17B2, MMP26, BAX, HSD17B1, THEMIS2, ETV5, PHF1, MMP9, AKR1C3,
INS, SMUG1, MDM2, MKI67, HIF1A, FBXW7, RABAC1, RASSF1, BRCA2, COMT, MSH3, MMP7, ARSH, EZHIP, POLD1, BCL2, CALB2, TYMP, KRT20, IGFBP3, LNPEP, HOXA10, CD44, CTSD, FOS,
LEP, AR, KLF9, REEP5, GNG5, SLC39A10, EBAG9, CASP3, HSD17B6, STS, FGF2, TRIM27, SLC2A1, PAX2, ESRRG, ZC3H7B, CD34, CHFR, BIRC5, MBTD1, TGFB1, INHA, COPZ2, RNF183, TGFBR2,
GET4, WNT7A, HDAC9, L1CAM, IGF1R, CAPG, MIB1, CDK2, CDKN1A, CYP17A1, SFRP4, CLDN4, RALA, PIK3R1, GNRHR, STK11, BUB1, CLDN3, SULT2A1, HOXA11, PLAU, CASP5, ZEB1, CDH13, FOXO1,
AFP, TERT, HSD3B2, FASTKD1, JUN, TIMP2, EPS8L2, HBA1, PAX8, ADIPOR2, SYP, TIMP1, IGF2, EIF2AK3, LMBR1L, SRMS, MIR130B, HBA2, SCN10A, EIF4EBP1, AKT2, CCNE1, ALPP, ADIPOR1, CHTF18,
RPS6KC1, GPR101, KRT5, SKP2, BHLHE41, AKR1B10, EIF3A, ALPG, CDKN1B, UBA52, CDK4, ALPL, CASP8, EMX2, NUP54, DKK3, NYNRIN, CCNB1, PPP1R16A, PKM, VEGFC, TNC, AKT3, RPRD1B, MTF2,
SNHG29, DNMT3B, LEPR, POLI, HNF1B, CYP1A2, STAT3, EZH2, ANGPTL5, DNMT1, SOCS2, NOP56, STOML2, SDC1, ANXA5, HNF4A, PSPHP1, HNRNPDL, CDH2, PARP1, ARMC3, CDC42SE1, PLG, F8, IDO1,
RPS6KB1, FGF3, SMARCA1, TMCC2, KDR, CTDSP2, HNRNPC, IDH3G, TRIM25, CD86, ENO2, PIWIL1, CDK6, IDH3A, NOTCH1, CSF1R, SFN, PSG6, BMI1, TAP1, TWIST1, HEATR6, LEF1, PHF5A, SULT1A1,
HAS3, OVGP1, SOCS4, IDH3B, TNFSF10, WNT1, RASA4, CIRBP, CD68, MTA1, SCGB1A1, KRT8, MET, LTF, FSCN1, SST, RAD51, VPS11, ERBB3, NCAM1, VIM, GSTP1, ENG, TCEAL7, BST2,
AREG, DYNC1I2, PCBP2, CYP3A4, GAL3ST1, PDPN, HSD3B1, MT1E, WNT10B, FGF4, PROM1, MAP3K8, FHIT, GNG12, FOXA1, AKR1D1, CXCL12, FZD5, MUTYH, MAPK1, SRC, SLC7A10, CGRRF1, RAD51C, GMIP,
RAB11FIP1, AMHR2, FN1, DKK4, FGF22, CDX2, FGF1, FASN, ESRRB, FLT1, EPHA2, TGFB3, GNG11, B3GAT1, SERPINC1, RRM2, AHR, SMAD4, XRCC3, DICER1, EZR, CSF1, SESN3, XRCC1, PELP1,
SOX4, PPIA, ERAP1, CHD4, ITM2A, SYDE1, KLF5, PIK3R2, GREB1, CRHR1, RBL2, IGF2BP3, TRO, IGFBP7, IGFBP2, BCL2L1, ASF1A, ZHX2, CRHR2, CPNE3, PROK1, DENND1A, PKLR, ACP3, MAPK3,
SRSF3, DUSP6, CA9, SCGB2A1, ALB, PLXNA3, OLFM4, SLC22A17, TFF3, TROAP, LHX9, TXNL1, ENOSF1, AKR1C4, KLK4, ENDOU, KLF17, XIAP, HPSE, ARHGEF1, MCAM, ARTN, ANXA2, LARS1, EPM2AIP1,
ZEB2, PLD1, C19orf33, C1QBP, ILF3, GRN, PTGER4, LGALS1, HK2, MNX1, HPN, BCOR, MMP1, ENOX2, TIMP3, NCOR1, CHAF1A, SCUBE2, DACH1, TNF, DDX1, HSPA4, LCN2, CARM1, KRT18,
PRL, HAS2, EPHB4, LAPTM4B, KISS1R, SERPINB2, ORM1, TOX4, PMCH, RAB32, HYAL2, HNRNPA1, FTO, C1D, ERCC5, CHEK2, CHRM5, CTNNBIP1, CAVIN3, OXA1L, ZNF675, MMP11, ERVFRD-1, SPRY2, RASSF7,
CYP2C18, KIT, IPO13, CASP9, CAPN9, HSP90AA1, RNASEH2A, OLFM1, DACT2, GRP, RPS6KA6, ERBB4, POT1, EPCAM, NR1I2, HAS1, EIF4A1, INSR, ERCC1, MLH3, MAP3K4, RPS8, CASP7, ERRFI1, SLC22A16,
SMAD3, CLCN6, RUNX1, E2F4, MTDH, UGT1A6, CRELD1, ITPKB, MIR15B, TGFB2, FGF16, HYAL1, TAGLN, CCNG1, FOXP3, FOXL2, SPARC, CREG1, UGT2B7, RXFP3, PTPA, PTGER1, PPP1R13B, ID1, IL11,
MBD4, STAR, CDCA8, CLEC18C, IL1A, TSC2, STOM, MUC20, NAV2, UBA3, HMGA2, MLANA, ANGPTL4, ITIH1, IVL, FASLG, MIR32, PPME1, CLEC18A, FNTA, SEC16B, PLCB4, GSK3B, BAG1, CD82,
CRY2, AP1AR, PEBP4, ARHGAP6, PIK3CB, SPAM1, CTRL, PSMD10, NDRG1, OR2AG1, SMARCD3, SARNP, ITIH2, FGGY, SIGLEC10, PSG5, PTPRC, NACC1, HNRNPF, NPW, HNRNPH1, FLI1, WWP2, LSS, CHRM4,
GALNT1, JPH2, ECEL1, GRB14, U2AF2, FGA, ITGB5, HRH3, MB, HNRNPL, AMELY, EFNB3, RAB23, AMELX, NXN, HCN4, ELOB, PFAS, HDAC7, HHAT, ELOC, CLEC3B, TCEA1, EIF4G2, RBP2,
DMRTA1, NLRP12, BPIFA1, JPH4, SMARCB1, SLC2A8, TP63, OSMR, SMARCA4, IFITM1, SMARCA2, KCNH6, TLE1, SCG2, ATF2, BRDT, KRT4, CHMP2A, CLDN7, LIMK1, SLC22A8, PLAG1, SLC2A12, LRPPRC, CHST14,
CRABP2, EPAS1, ITGA2, HGF, LIFR, BMP2K, NDUFS2, HNRNPK, MYOG, HSPB8, SOCS3, MATN3, FLNB, FXYD1, KCNJ13, ARPP21, ACOT7, TSG101, RHOB, PGF, USF2, AGTR1, UBR5, SACS, MUC5B,
COL4A1, CD38, PPP4C, PDGFRA, ITIH4, TFRC, SSX1, OXTR, MUC1, MUC6, GCGR, UNG, MGP, LBP, HSPB1, KRT16, TCF4, EFS, SS18, BMP2, ANO1, ESD, ROCK1P1, WIPF2, CLEC3A,
RER1, CLEC2B, SLC45A3, FOXP1, NFYA, SPRY4, CD109, HOXD10, PTGER3, PPP1R13L, RAB25, FSTL3, VAMP8, VIL1, HLTF, PTGES2, UCN, YWHAZ, PPL, PTGFR, TBX2, NEU2, FST, PRB2, EPHA1,
PPP2R5C, ETS1, FSCN3, CIB2, ODC1, CD3E, HSD17B4, CRY1, ADM, FSCN2, PIP, RBP1, NKX2-1, TRIO, HS3ST2, TMEM51, TPGS2, AURKB, HDAC8, SERPINA6, ELF3, NUP88, SLC7A5, TCERG1, EFNA1,
FGF7, CCN4, NDC80, MDK, RCAN1, CXCR2, NFAT5, FAM3B, MYCN, GGT2P, KLK3, CXCR1, NAPSA, TAF8, MIR181C, BRD7, CEACAM5, AZGP1, PARP15, THBS2, ADAMTS1, CXADR, CHGA, TM4SF1, MLPH,
GLRA1, CDK7, SMARCE1, ADAM19, GPX3, UPK3A, PPEF1, ERVW-1, APBA2, ALPI, FTL, FTH1, FOLR1, TFF1, PRB3, CCL7

Gene set: endometrial cancer
A uterine cancer that is located_in tissues lining the uterus. (Human Disease Ontology, DOID_1380)
